Curated Gene Ontology annotations of one organism
Evidence codes: IDA direct assay; ISS sequence or structural similarity

positive stranded viral RNA replication (biological process, GO:0039690)
- Q82122 (Genome polyprotein): involved in, IDA PMID:12367717

symbiont-mediated activation of host autophagy (biological process, GO:0039520)
- Q82122: involved in, ISS

symbiont-mediated suppression of host cytoplasmic pattern recognition receptor signaling pathway via inhibition of RIG-I activity (biological process, GO:0039540)
- Q82122: involved in, IDA PMID:19628239

symbiont-mediated suppression of host mRNA export from nucleus (biological process, GO:0039522)
- Q82122: involved in, ISS

symbiont-mediated suppression of host translation initiation (biological process, GO:0039606)
- Q82122: involved in, ISS

cysteine-type endopeptidase activity (molecular function, GO:0004197)
- Q82122: enables, IDA (has input UniProtKB:Q9C000; part of obsolete positive regulation by symbiont of host inflammatory response) PMID:33093214

ribonucleoside triphosphate phosphatase activity (molecular function, GO:0017111)
- Q82122: enables, ISS

host cell cytoplasm (cellular component, GO:0030430)
- Q82122: located in, ISS

host cell nucleus (cellular component, GO:0042025)
- Q82122: located in, ISS

Organism: rhinovirus A16
